Organism: Gallus gallus
Source: Gene Ontology annotations
Aspect: biological process
Evidence codes: IBA biological aspect of ancestor; IEA electronic annotation; ISS sequence or structural similarity

Genes annotated directly (3):
- GET4 (golgi to ER traffic protein 4): involved in, IEA; IBA; ISS
- SEC61A1 (Sec61 translocon alpha 1 subunit): involved in, IEA
- WDR83OS (WD repeat domain 83 opposite strand): involved in, IEA; ISS; IBA

Further genes annotated to more specific terms (12):
EMC1, PM5, NCLN, EMC8, EMC7, TMCO1, C20H20ORF24, WNK1, EMC2, WRB, MMGT1, EMC3

GO term: protein insertion into ER membrane
The process that results in incorporation of a protein into an endoplasmic reticulum (ER) membrane. It depends on specific topogenic sequences of amino acids that ensure that a protein acquires the proper orientation during its insertion into the ER membrane.
Identifier: GO:0045048
Synonyms: integral ER membrane protein localization; integral ER membrane protein positioning; localization of protein in ER membrane; positioning of protein in ER membrane; protein insertion into endoplasmic reticulum membrane; protein-endoplasmic reticulum insertion
Parent terms: is a protein insertion into membrane; part of endoplasmic reticulum organization; part of protein localization to organelle
Child terms with annotated genes: protein insertion into ER membrane by stop-transfer membrane-anchor sequence (7); tail-anchored membrane protein insertion into ER membrane (8); multi-pass transmembrane protein insertion into ER membrane (5)
